Organism: Schizosaccharomyces pombe
Source: PomBase single-locus phenotype annotations

Genes whose perturbation gives this phenotype (1):
- shk1 (PAK-like kinase Shk1): orb2-34 (unknown, Not assayed or wild type, microscopy) PMID:8522609

Phenotype: delayed activation of monopolar cell growth
A regulation phenotype observed in the vegetative growth phase of the life cycle in which the activation of monopolar cell growth, i.e. the initiation of growth at the old end of a cell following cell division, begins later than normal.
Identifier: FYPO:0004109
Synonyms: delayed activation of monopolar vegetative cell growth; delayed onset of activation of monopolar vegetative cell growth
Parent terms: is a abnormal activation of monopolar cell growth
